# GO0033993 response to lipid

Organism: Mus musculus
Source: miEAA, miRWalk GO mature

microRNAs (5):
mmu-let-7b-5p, mmu-miR-33-5p, mmu-miR-27a-3p, mmu-miR-19b-3p, mmu-miR-24-3p
